GO term: dolichyldiphosphatase activity
Species: Xenopus tropicalis
Database: Gene Ontology annotations
Description: Catalysis of the reaction: a di-trans,poly-cis-dolichyl diphosphate + H2O = a di-trans,poly-cis-dolichyl phosphate + phosphate + H+.
Identifier: GO:0047874
Parent terms: is a polyprenyl diphosphate phosphatase activity
Aspect: molecular function
Evidence codes: IBA biological aspect of ancestor; IEA electronic annotation

Genes annotated directly (1):
- dolpp1 (dolichyldiphosphatase 1): enables, IEA; IBA
